Organism: Homo sapiens
Source: miEAA, miRWalk Diseases mature

microRNAs (1):
hsa-miR-125b-5p

microRNA set: Leukemia Megakaryoblastic Acute
